# OVCAR-8

Organism: Homo sapiens
Source: Harmonizome dataset COSMIC Cell Line Gene Mutation Profiles
Set type: cell line
Association: gene-cell line associations by mutation of gene in cell line
Measurement: gene mutation by data aggregation

Genes (500):
ABCC8, ABCG8, ABI3BP, ABLIM2, ACACB, ACTN2, ADAM17, ADAMTSL1, ADAR, ADAT1, ADGRF4, ADIG, ADNP, AGO4, AHNAK2, AKAP1, ALG10, ALPG, AMER1, AMOTL1, AMPD3, ANK3, ANKLE2, ANKRD12, ANKRD30A,
ANKRD30B, ANKRD62, ANPEP, AOAH, APC, APC2, APOO, ARAP1, ARHGAP15, ARHGAP32, ARHGAP6, ARID3A, ARID4A, ARL2, ASAH2, ATAD2, ATF7, ATG9B, ATM, ATP10D, ATP9A, AXL, B2M, B4GALNT3, BCAT1,
BEST4, BLTP1, BMP2K, BMP3, BNC2, BPIFA1, BRINP2, C2CD3, C7, C8A, CAD, CALB1, CALN1, CAMKMT, CAMSAP1, CAPN10, CASP5, CC2D2A, CCDC116, CCDC7, CCDC88C, CCNYL3, CCR2, CCR6, CDC42BPB,
CDHR2, CELSR2, CENPE, CERS2, CES3, CFAP144P1, CFAP46, CFAP97, CGNL1, CHGB, CHRNA6, CHST3, CHST8, CIAPIN1, CIZ1, CLASP1, CLCA1, CLTC, CLUH, CNNM1, CNNM4, COL11A2, COL20A1, COL24A1, COL6A6,
COL7A1, COQ8A, CREBBP, CRTC3, CSDE1, CSMD1, CSMD2, CSPG4, CST9LP1, CTNNB1, CXCL6, CYB561, CYB561A3, DBF4B, DCAF11, DEUP1, DGKI, DHRS4L2, DHRS7C, DHX33, DIAPH1, DIDO1, DIP2C, DKKL1, DLL1,
DMD, DNAAF11, DNAH11, DNAH14, DNAH8, DNAJB13, DNAJC16, DPH2, DPY19L2, DRD3, DST, DVL1, DYNC1H1, DZIP3, E2F2, EAF1, EEF1D, EEF2K, EFHB, EFHC2, EIF3E, EMB, EMILIN3, EML4, ENOX1,
ENPEP, EP300, EP400, EPM2AIP1, ERBB2, ERGIC3, ERLEC1, ERO1B, ESYT2, F13A1, FAM135B, FAM90A20, FAP, FAT2, FAT3, FAT4, FBLN7, FCHSD2, FCRL2, FEM1C, FER, FHIP2A, FLNA, FMN1, FNDC4,
FOCAD, FOXP4, FREM3, FRY, G2E3, GABRG1, GABRQ, GALNT4, GARIN1A, GARIN6, GATA2, GCNT4, GIMAP2, GLI2, GLUL, GOLGA7B, GOLGB1, GPATCH4, GRAMD1C, GREB1, GRIN2B, GRIPAP1, GTF2H4, GTF3C2, H2BC12,
H3C4, HBQ1, HCFC1, HERC2, HERC6, HKDC1, HLTF, HMCN1, HOXD8, HRH3, HSPB9, HTR1F, IFNA1, IGSF22, IKBIP, IQGAP1, IRAG2, ITGA11, ITGAL, ITGB6, ITIH3, JAKMIP1, KALRN, KANSL3, KCNU1,
KDM3B, KIF17, KIF26B, KIF5A, KIF5C, KLHL33, KLHL5, KLK8, KNTC1, KRAS, KRT3, LAMA1, LAMB2, LARGE1, LCAT, LCP1, LDLRAP1, LGR6, LGSN, LHFPL1, LIPE, LMX1A, LPA, LRP3, LRRC14,
LRRC4C, LRRC66, LY9, MAML1, MAOB, MAP10, MAP4K5, MCF2, MED17, MEGF10, MEGF8, METTL13, MFSD1, MGMT, MICAL2, MIIP, MKI67, MNX1, MPO, MROH1, MS4A4A, MSH6, MTMR4, MTREX, MUC16,
MUC4, MUC5AC, MUC5B, MUC6, MYLK, MYO16, MYO18B, MYT1, NANOS3, NAV3, NCOA2, NCOA6, NDN, NDRG3, NDST4, NDUFA11, NEK10, NELFA, NEU3, NFKBIB, NINL, NKIRAS2, NKTR, NMT1, NOTCH1,
NRXN3, NSD1, NT5C1B, NT5C2, NUP214, NYAP2, OBP2B, OCA2, OR10J3, OR10P1, OR10W1, OR14J1, OR6C75, OR7E5P, OR8K5, P4HTM, PAK1, PALB2, PARP16, PAXBP1, PCDHA8, PCLO, PCNX1, PCNX2, PDE6C,
PDPN, PDS5B, PELI1, PICALM, PIEZO1, PIP5K1B, PLD5, PLEKHG4, PMEL, PML, PNLDC1, PNPLA6, POU6F1, PPP1R9A, PPP2R2B, PPP3R2, PRKN, PRX, PSMA8, PSPC1, PTGS2, PTK6, PTPN13, PTPN14, PTPN21,
PTPN4, PTPRM, PTPRN2, PXDN, PYM1, RAB11FIP1, RABEPK, RABL6, RAD18, RADIL, RAPGEF1, RAPGEF6, RAPGEFL1, RBPJL, RDH11, RDX, REV3L, RIMBP3, RIPK4, RMI1, RNASEL, RNF103, RNF20, RPSA2, RREB1,
RRP1B, RRP7A, RSU1, RTL9, RXFP2, RXFP3, SACK1H, SCGB1A1, SCGN, SCYL3, SDCCAG8, SEC14L6, SEC16B, SH2D3C, SH2D7, SHANK2, SIGLEC7, SIPA1L2, SKIC2, SLC17A8, SLC22A16, SLC22A9, SLC29A1, SLC35F3, SLC38A11,
SLC38A12, SLC38A6, SLC3A1, SMG6, SMG8, SORCS3, SP8, SPATA18, SPDL1, SPG7, SPINK5, SPTA1, SSPN, STRN, SVEP1, TANGO6, TAOK1, TARBP1, TAS2R38, TAS2R5, TBX10, TBX3, TCHH, TDRD9, TECTA,
TENM2, TEP1, TES, TESK2, TG, TGM4, TGM6, THSD7A, TJAP1, TMEM229A, TMEM94, TMX3, TNNT3, TNPO1, TP53, TPM2, TPX2, TRIM16, TRIM33, TRIT1, TSLP, TTBK2, TTC39A, TTF2, TTN,
TUBA4A, TUBD1, TWF1, TYK2, UBAP2L, UBE2I, UBN1, UBR5, UNC13C, UQCRC1, USH1C, USH2A, USP32, VTN, VWF, WDR19, WWC2, XPC, XRCC5, ZBTB25, ZBTB3, ZDHHC2, ZFPM2, ZFYVE26, ZKSCAN7,
ZKSCAN8, ZMAT3, ZMIZ2, ZNF174, ZNF23, ZNF253, ZNF281, ZNF317, ZNF318, ZNF326, ZNF335, ZNF35, ZNF362, ZNF384, ZNF398, ZNF433, ZNF468, ZNF492, ZNF510, ZNF527, ZNF638, ZNF658, ZNF66, ZNF729, ZNF783
